# positive regulation of G2/M transition of mitotic cell cycle

Organism: Caenorhabditis elegans
Source: Gene Ontology annotations
Aspect: biological process
Evidence codes: IBA biological aspect of ancestor

Any signaling pathway that activates or increases the activity of a cell cycle cyclin-dependent protein kinase to modulate the switch from G2 phase to M phase of the mitotic cell cycle.

Genes annotated directly: involved in, IBA (4):
cdc-25.1, cdc-25.3, cdc-25.4, cdc-25.2

Identifier: GO:0010971
Synonyms: positive regulation of mitotic entry
Parent terms: is a regulation of G2/M transition of mitotic cell cycle; is a positive regulation of mitotic cell cycle phase transition; is a positive regulation of cell cycle G2/M phase transition
Regulates: positively regulates G2/M transition of mitotic cell cycle
